PMC2885591__F1
Homo sapiens, Harmonizome dataset PFOCR Pathway Figure Associations 2023

With TOR less is more: a key role for the conserved nutrient sensing TOR pathway in aging (Pathway Figure Optical Character Recognition, )

Study: PMC2885591
Link: https://pfocr.wikipathways.org/figures/PMC2885591__F1.html
Set type: pathway

Genes (9):
- DEPTOR (DEP domain containing MTOR interacting protein)
- VHL (von Hippel-Lindau tumor suppressor)
- ARNT (aryl hydrocarbon receptor nuclear translocator)
- TSC2 (TSC complex subunit 2)
- TSC1 (TSC complex subunit 1)
- IRS1 (insulin receptor substrate 1)
- RHEB (Ras homolog, mTORC1 binding)
- IRS2 (insulin receptor substrate 2)
- MLST8 (MTOR associated protein MLST8)
